Organism: Homo sapiens
Source: DSigDB
Evidence: approved drug, PubChem bioassay activity

Targets (2):
- HRH1 (histamine receptor H1): Ki 0.00447 uM; IC50 0.066 uM
- KCNH2 (potassium voltage-gated channel subfamily H member 2): IC50 20.893 uM

Compound: chlorpheniramine
